KHDRBS1 (Homo sapiens): relations recorded in MSigDB transcription factor motif sets

KHDRBS1 has its expression controlled by AR; FOXM1; HNF1A; LEF1; NR3C1; PBX1; PGR; SP1.